cellular response to lithium ion
Canis lupus familiaris, Gene Ontology annotations

Any process that results in a change in state or activity of a cell (in terms of movement, secretion, enzyme production, gene expression, etc.) as a result of a lithium (Li+) ion stimulus.

Identifier: GO:0071285
Parent terms: is a response to lithium ion; is a cellular response to metal ion
Aspect: biological process
Evidence codes: IBA biological aspect of ancestor; IEA electronic annotation

Genes annotated directly (4):
- SLC13A5 (solute carrier family 13 member 5): involved in, IEA
- CDH1 (cadherin 1): involved in, IEA
- SLC13A2 (solute carrier family 13 member 2): involved in, IBA; IEA
- ADCY7 (adenylate cyclase 7): involved in, IEA
